PAK6 (p21 (RAC1) activated kinase 6)
Homo sapiens, KEA3, Cheng.KSIN library

Content: kinase-substrate interactions compiled by Cheng and colleagues

Substrates (8):
CBL, MDM2, MDM4, NFATC4, PSPC1, RXRA, SART3, TRIM24
